GO term: synaptic receptor adaptor activity
Species: Mus musculus
Database: Gene Ontology annotations
Description: The binding activity of a molecule that provides a physical support bridging a synaptic signaling receptor and a downstream signaling molecule.
Identifier: GO:0030160
Parent terms: is a signaling receptor complex adaptor activity
Aspect: molecular function
Evidence codes: IBA biological aspect of ancestor; IDA direct assay; IEA electronic annotation; IMP mutant phenotype; ISO sequence orthology; ISS sequence or structural similarity

Genes annotated directly (3):
- Homer2 (homer scaffolding protein 2): enables, IDA PMID:10493740
- Shank1 (SH3 and multiple ankyrin repeat domains 1): enables, IMP PMID:18272690; IBA; ISO; IEA
- Shank3 (SH3 and multiple ankyrin repeat domains 3): enables, ISS; IBA; ISO
